# HOXC6 (homeobox C6)

Organism: Homo sapiens
Source: ChEA3 tissue library, circulatory
Content: genes co-expressed with the factor in samples of this tissue

Co-expressed genes (300):
HOXC8, HOXC5, HOXC4, MTCO3P41, VTA1P1, CST2P1, RP11-395E19.4, NF1P5, IGKV1OR22-5, RP11-498M14.1, SPATA31C2, KRT27, OR8X1P, RP13-977E11.1, PRG4, PPP1R2P4, OR5S1P, TEX36, AC226119.4, TRIM10, SPZ1, GALNT12, KHDC1P1, TMEM200A, KRT223P,
IGLJCOR18, PTCD2P2, RP11-311H10.7, LHX8, HAS2, ADRA2C, PSMA6P3, AC004231.7, KRTAP2-3, RFX8, OR7E21P, MICOS10-NBL1, ACTL8, HS3ST3A1, SUPT20HL1, SPATA31A5, RP5-862K6.4, KRTAP3-1, MYB, SMAP2, NTS, RP11-411G2.1, RPL6P5, ISM1, SMIM3,
GCNT1P5, GSC, SLC9B1P4, PTHLH, CAMK1G, RTN1, RP11-93K22.1, OSTN, RPS16P8, SORCS2, KRT23, RP11-77P16.3, PTGES, HOXD10, RP11-350E12.4, SEMA7A, KCNK2, AC009133.22, TRHDE, KRT37, FTH1P26, MTCL3, RP11-585F1.6, CTD-2008P7.6, SMIM21,
ANTXR2, LRFN5, ZNF705D, SLC4A4, SPATA31D3, STAMBPL1, SPATA31A3, IGKV1OR2-108, KRTAP4-12, RASD2, BTG4, MOXD1, LZTS1, SH3KBP1, KRTAP4-7, SARDH, FIBCD1, AC010091.1, HIGD1AP4, LCE2D, SLC20A1, NCAM2, RPL21P133, TRBV8-2, XYLT1,
GLUD1P6, RP11-118B18.3, ANKRD30BP1, MRPS6, FCRLB, LOX, TIMP1, EMP3, KNDC1, SERPINB7, THY1, TRGV8, CH17-472G23.1, KRT34, EGFLAM, CTC-503J8.2, ACTG1P13, FERMT1, MT1DP, AL590763.16, EN1, SACK1H, SPINK6, AGTR1, COL12A1,
HAS1, AC005730.2, FGF5, SLC22A3, PCSK9, CAMK4, PPM1AP1, KRTAP1-5, CPA2, NLRP10, TRGV7, TRAJ41, SDC4, HOXD11, PLAT, VAT1L, RP11-173M1.5, FOXA2, SOWAHC, LIF, RP1-229K20.5, PRPH2, KLF14, PFN3, ST6GALNAC5,
CD44, SDC1, AC004129.7, ITGA4, HOXC11, PRR9, ARSI, GPR3, TIMP3, CARMIL2, CORO2B, UGT2B26P, CCND1, TLCD1, KLF17P2, THSD7B, FUS, CDK15, SPA17, AC090283.3, PTPRN, NDUFV2P1, RP11-674E16.1, TENM4, NAB2,
DCBLD2, TMEM200B, SALL4P7, PSG3, TATDN2, ENPP7P5, FLT3, SUPT20HL2, C1QTNF9B, AC005307.3, RGS21, ARG1, TRAJ37, SIX2, IMPDH1P6, SOD2P1, RSPO2, ZNF239, ATIC, RP3-435K13.1, TREML4, HOXC9, TUSC3, RPL23AP21, LRP1B,
DBH, TRAV17, MANBA, TECTB, F8A1, KRT13, HOXA13, SPRED2, TRAJ3, WNT5B, RBBP8P1, ELK1, DBX2, DEFB109B, XXBAC-BPG541D20.6, DHCR7, HOXD13, C10orf90, XXBAC-BCX360G3.2, XXBAC-BPG554J19.2, RNF175, C11orf65, NRDC, CDKN2C, P3H2,
LIM2, RIN1, DEFA1, RP11-495P10.10, FJX1, HMSD, SCN9A, RP11-583F2.6, ADAMTSL1, RP11-178A10.3, GABRQ, GPR39, STXBP5L, SDHC, SH3BP1, OR7E22P, HOXC10, RP11-325E14.2, RPL29P19, PSME3, VN1R81P, RP1-131F15.2, FCRLA, TRAV12-1, DSG2,
RP11-23J9.6, PFDN6, RP1-267D11.1, BDKRB1, RPA3, ACOT1, EGFR, TMEM191A, TBC1D2, PFN2, CTD-2616J11.11, TRBV5-6, TBX3, IRX2-DT, MGAM, TRBV29-1, NLRP6, NEO1, SCN2A, LEF1, CXCR1, STEAP3, FAM81A, AP000304.12, TFCP2,
C8orf33, TRAJ48, S100A11, FGF2, CETN2, RP4-655L22.4, TRAJ7, RP11-38J22.2, S100A5, CYCSP10, SGPP1, RUMY3, TRGV5, PLP2, SHANK2, MEDAG, ZNF804A, MND1, KRT32, RP11-278J20.2, NIPA2P1, MCUR1, CHST11, RP11-359E7.3, FTCDNL1
